Set: Gastric cancer network 1
Species: Homo sapiens
Database: Harmonizome dataset WikiPathways Pathways 2024
Link: https://www.wikipathways.org/pathways/WP2361.html
Set type: pathway
Association: protein-pathway associations from curated pathways
Measurement: association by literature curation

Genes (27):
GATD3, CENPF, KIF20B, LIN9, MYBL2, CCNA1, UBE2C, RNF216, NUP107, H4C16, S100P, AURKA, RUVBL1, ACTL6A, MCM4, H3-3A, SMOC2, CEP192, NOTCH1, E2F7, APC, TPX2, TOP2A, ECT2, ESM1,
KIF15, INO80D
